Organism: Danio rerio
Source: ZFIN single-gene phenotypes, by affected structure or process
Aspect: biological process

Genes whose perturbation gives this phenotype (1):
- vav2 (vav guanine nucleotide exchange factor 2): (decreased efficiency) vav2<ty127/+> ZDB-PUB-970108-4

Phenotype: mating
The pairwise union of individuals for the purpose of sexual reproduction, ultimately resulting in the formation of zygotes.
Identifier: GO:0007618
Parent terms: is a multi-organism reproductive process; part of sexual reproduction
